thiamine pyrophosphate transmembrane transporter activity
Danio rerio, Gene Ontology annotations

Enables the transfer of thiamine pyrophosphate a substance from one side of a membrane to the other.

Identifier: GO:0090422
Synonyms: thiamine diphosphate transporter activity
Parent terms: is a thiamine transmembrane transporter activity; is a organophosphate ester transmembrane transporter activity; is a quaternary ammonium group transmembrane transporter activity
Aspect: molecular function
Evidence codes: IBA biological aspect of ancestor

Genes annotated directly (1):
- slc44a4 (solute carrier family 44 member 4): enables, IBA
